Set: Blepharitis
Species: Homo sapiens
Database: Harmonizome dataset DISEASES Text-mining Gene-Disease Association Evidence Scores 2025
Description: An eyelid disease that is characterized by often chronic inflammation of the eyelid, generally the part where eyelashes grow. (Human Disease Ontology, DOID_9423)
Set type: disease
Association: gene-disease associations from automated text-mining of biomedical literature
Measurement: association by text-mining

Genes (204):
LACRT, LTF, IL4, LCN1, MMP9, CD4, IL13, IL1B, TNF, IL6, IFNG, IL17A, MUC5AC, CXCL8, CD8A, IL1A, IL2, NGF, IL5, PIP, IL10, MUC4, CST4, TAC1, ICAM1,
TLR2, ALB, MUC7, TGM1, IL4R, MUC16, TGFB1, FLG, FLG2, PTPRC, PLIN2, PRR4, MUC1, STIM2, KRT3, CAMP, CCL17, CST1, IFNA1, IL22, AIRE, FN1, ACKR1, FOXP3, SHE,
EGFR, PRR27, EGF, KRT20, MMP1, KLK5, LYZL1, KRT14, UROS, CRP, ITGAX, TINF2, CSF2, MMP3, TNFSF4, GYPC, MBTPS2, TMSB4X, FGF7, CCL5, ELOVL1, STAT6, AWAT2, NIPBL, IL17F,
SCGB2A1, CCL2, GJB6, IL31, MPO, TSLP, EDARADD, CCL11, KRT7, IFNA2, MMP2, TLR4, ELOVL3, ARPC4, STIM1, PLA2G2A, KRT5, IL33, DOCK8, DKC1, CXCL10, KRT12, CST5, MUC15, NFKB1,
EPPK1, SPINK5, PAX6, MMP8, NOP10, ITGAM, TLR3, IL7, INS, FGF10, CD274, STAT1, CTLA4, FGF20, DR1, FGF4, CST2, NHP2, CCL4, FGF22, FGF16, FGF6, CCL3, IL17RE, FGF17,
FGF8, MYOC, FGF5, FGF18, PPL, IL17RA, FGF3, AZGP1, FGF9, RBP3, MUC20, AQP5, IL17RC, KRT1, CYP4F22, PRTN3, TRAF3IP2, ALS2CL, OPRPN, CXCL9, ROCK1, MUC13, MYD88, LYZ, NECTIN1,
ORAI2, GAPDH, KRT79, CA6, IL18, CYP27C1, IL9, TLR9, STAT3, EDAR, ACE, VMO1, VIP, PPIA, SDC1, KRT6A, EDA, WRAP53, CCR7, PTGER4, IFNB1, TACR1, KRT6B, CSF3, GPT,
PRG4, CCL24, CD40, NIPAL4, ZG16B, MUC2, LTA, PXDN, MUC5B, CD86, ST14, KRT16, ZMIZ2, HEYL, RTEL1, ARHGEF19, CD34, PXDNL, GJB2, SPDEF, TNFRSF14, HMGB1, IL3, ELANE, S100A9,
BPIFA2, CD80, CD44, MUC19
